Organism: Homo sapiens
Source: miEAA, GO Annotations indirect mature

microRNAs (13):
hsa-miR-1180-5p hsa-miR-7114-3p hsa-miR-199b-5p hsa-miR-146b-5p hsa-miR-181a-5p hsa-miR-199a-5p hsa-miR-1-3p hsa-miR-100-3p hsa-miR-3200-5p hsa-miR-1252-5p hsa-miR-335-5p hsa-miR-345-5p hsa-miR-8068

microRNA set: thyroid-stimulating hormone receptor activity (GO:0004996)
